# Hematologic Diseases

Organism: Homo sapiens
Source: Comparative Toxicogenomics Database

Marker or mechanism genes (10):
- SLC4A1 (solute carrier family 4 member 1 (Diego blood group)): PMID 8343110
- KLF1 (KLF transcription factor 1): PMID 20676099
- NUP98 (nucleoporin 98 and 96 precursor): PMID 39788167
- GAR1 (GAR1 ribonucleoprotein): PMID 22299032
- MTR (5-methyltetrahydrofolate-homocysteine methyltransferase): PMID 19159907
- MTHFR (methylenetetrahydrofolate reductase): PMID 19159907
- FAS (Fas cell surface death receptor): PMID 15877736
- ALAD (aminolevulinate dehydratase): PMID 24631795
- HOXD13 (homeobox D13): PMID 39788167
- XK (X-linked Kx blood group antigen, Kell and VPS13A binding protein): PMID 8004674, 8619554

Therapeutic target genes (1):
- IGF2BP1 (insulin like growth factor 2 mRNA binding protein 1): PMID 38866309

Identifier: MESH:D006402
